# peripherally synapsing interneuron

Organism: Drosophila melanogaster
Source: Alliance of Genome Resources curated wild-type expression

Neuron with its soma located anteriorly and laterally in the rind region of the mesothoracic neuromere (Phelps et al., 2021). It crosses the midline and connects via gap junctions to the giant fiber neuron at the inframedial bridge (Allen et al., 1998). It fasciculates with the posterior dorsal mesothoracic nerve, but terminates within the nerve (King and Wyman, 1980). It synapses onto neighboring motor neurons in this nerve and, unusually, these motor neurons also synapse back onto the PSI (Phelps et al., 2021). There is one of these neurons per hemisphere (Phelps et al., 2021).

Genes expressed here (2):
- shakB (shaking B): (pupal stage, in situ reporter) PMID:11943815
- shot (short stop): (pupal stage, in situ reporter) PMID:11943815; (adult stage, in situ reporter) PMID:9699913

Identifier: FBbt:00007408
Synonyms: PSI; PSI neuron
Parent terms: is a mesothoracic neuron; is a adult premotor neuron; is a adult efferent neuron; is a adult VNC neuron
